Curated gene-disease associations, DisGeNET
Organism: Homo sapiens

PEROXISOME BIOGENESIS DISORDER 6A (ZELLWEGER): PEX10
PEROXISOME BIOGENESIS DISORDER 6B: PEX10
PEROXISOME BIOGENESIS DISORDER 7A (ZELLWEGER): PEX26
PEROXISOME BIOGENESIS DISORDER 7B: PEX26
PEROXISOME BIOGENESIS DISORDER 8A (ZELLWEGER): PEX16
PEROXISOME BIOGENESIS DISORDER 8B: PEX16
PERRAULT SYNDROME 1: HSD17B4
PERRAULT SYNDROME 2: HARS2
PERRAULT SYNDROME 3: CLPP
PERRAULT SYNDROME 4: LARS2
PERRAULT SYNDROME 5: TWNK
PERRAULT SYNDROME 6: ERAL1
PHOSPHOLIPASE A2, GROUP IV A, DEFICIENCY OF: PLA2G4A
PIGMENTARY DISORDER, RETICULATE, WITH SYSTEMIC MANIFESTATIONS: POLA1
PIGMENTED NODULAR ADRENOCORTICAL DISEASE, PRIMARY, 1 (disorder): PRKAR1A
PIGMENTED NODULAR ADRENOCORTICAL DISEASE, PRIMARY, 3: PDE8B
PIGMENTED NODULAR ADRENOCORTICAL DISEASE, PRIMARY, 4: PRKACA
PILAROWSKI-BJORNSSON SYNDROME: CHD1
PITT-HOPKINS SYNDROME: TCF4, NRXN1, CNTNAP2
PITT-HOPKINS-LIKE SYNDROME 2: NRXN1
PITUITARY ADENOMA 1, MULTIPLE TYPES: AIP
PITUITARY ADENOMA 2, GROWTH HORMONE-SECRETING: GPR101
PITUITARY ADENOMA 5, MULTIPLE TYPES: CDH23
PITUITARY ADENOMA PREDISPOSITION (disorder): CDH23
PITUITARY ANOMALIES WITH HOLOPROSENCEPHALY-LIKE FEATURES (disorder): GLI2
PITUITARY HORMONE DEFICIENCY, COMBINED, 4: LHX4
PITUITARY HORMONE DEFICIENCY, COMBINED, 6: OTX2
PLATELET ABNORMALITIES WITH EOSINOPHILIA AND IMMUNE-MEDIATED INFLAMMATORY DISEASE: ARPC1B
PLCG2-associated antibody deficiency and immune dysregulation: PLCG2
PNEUMOTHORAX, PRIMARY SPONTANEOUS: FLCN
POIKILODERMA, HEREDITARY FIBROSING, WITH TENDON CONTRACTURES, MYOPATHY, AND PULMONARY FIBROSIS: FAM111B
POLYARTERITIS NODOSA, CHILDHOOD-ONSET: ADA2
POLYCYSTIC KIDNEY DISEASE 1: PKD1
POLYCYSTIC KIDNEY DISEASE 3 WITH OR WITHOUT POLYCYSTIC LIVER DISEASE: GANAB
POLYCYSTIC KIDNEY DISEASE 5: DZIP1L
POLYCYSTIC KIDNEY DISEASE 6 WITH OR WITHOUT POLYCYSTIC LIVER DISEASE: DNAJB11
POLYCYSTIC LIPOMEMBRANOUS OSTEODYSPLASIA WITH SCLEROSING LEUKOENCEPHALOPATHY: TYROBP, TREM2
POLYCYSTIC LIPOMEMBRANOUS OSTEODYSPLASIA WITH SCLEROSING LEUKOENCEPHALOPATHY 1: TYROBP, TREM2
POLYCYSTIC LIPOMEMBRANOUS OSTEODYSPLASIA WITH SCLEROSING LEUKOENCEPHALOPATHY 2: TREM2
POLYCYSTIC LIVER DISEASE 2 WITH OR WITHOUT KIDNEY CYSTS: SEC63
